Organism: Homo sapiens
Source: miEAA, miRBase Seed family mature

microRNAs (1):
hsa-miR-7109-3p

microRNA set: AAGCCUC
